Organism: Rattus norvegicus
Source: Gene Ontology annotations
Aspect: molecular function
Evidence codes: ISS sequence or structural similarity

Genes annotated directly (1):
- Aldh2: enables, ISS

GO term: phenylacetaldehyde dehydrogenase (NAD+) activity
Catalysis of the reaction: 2-phenylacetaldehyde + H2O + NAD+ = 2-phenylacetate + 2 H+ + NADH.
Identifier: GO:0008957
Parent terms: is a aldehyde dehydrogenase (NAD+) activity
